Gene set: MP_ABNORMAL_COCHLEA_SIZE
Species: Mus musculus
Database: MSigDB 2026.2.Mm, Mammalian Phenotype Ontology
Description: anomaly in the size of the spiral-shaped bony canal in the inner ear containing the hair cells that transduce sound
Exact source: MP:0014297

Members (5):
- Fgf3 (fibroblast growth factor 3)
- Fgf9 (fibroblast growth factor 9)
- Slc26a4 (solute carrier family 26, member 4)
- Sox10 (SRY (sex determining region Y)-box 10)
- Sox2 (SRY (sex determining region Y)-box 2)
